Gene set: aplasia/hypoplasia affecting the fundus
Species: Homo sapiens
Database: Harmonizome dataset HPO Gene-Disease Associations
Link: http://compbio.charite.de/hpoweb/showterm?id=HP:0008057
Set type: phenotype
Association: gene-phenotype associations by mapping disease genes to disease phenotypes
Measurement: association by data aggregation

Genes (39):
B3GALNT2, POMGNT1, ELP4, TUBA8, POU1F1, SNAP29, OTX2, GDF3, SLC45A2, GLI2, GDF6, DDHD2, FGFR1, WNT3, POMT1, LHX4, MITF, CACNA1F, PAX6, HMX1, LHX3, OCA2, ALDH1A3, GALNTL5, SALL4,
TRIM37, SOX2, PROKR2, COL18A1, SOX3, CASK, PTF1A, SCN8A, CRPPA, LYST, PROP1, SLC38A8, HESX1, TYR
